Organism: Dictyostelium discoideum
Source: Gene Ontology annotations
Aspect: cellular component
Evidence codes: IDA direct assay

Genes annotated directly (7):
- DDB_G0278809: is active in, IDA PMID:22223109
- DDB_G0282851 (hypothetical protein): is active in, IDA PMID:29690637
- DDB_G0293544: located in, IDA PMID:19692569
- eb1 (microtubule-associated protein EB1): part of, IDA PMID:12134070
- lis1 (WD40 repeat-containing protein): is active in, IDA PMID:15800059
- tacc1 (transforming acidic coiled-coil-containing protein): located in, IDA (existence overlaps interphase) PMID:20658257
- tubC (gamma tubulin): located in, IDA PMID:9427688

GO term: centrosomal corona
An amorphous structure surrounding the core of the centrosome, from which microtubules are nucleated; contains gamma-tubulin.
Identifier: GO:0031592
Parent terms: is a cellular anatomical structure; part of centrosome
